LENG8-AS1
Homo sapiens, Enrichr library lncHUB lncRNA Co-Expression

Set type: genes whose expression correlates most with the named gene across public RNA-seq samples
Resource: https://amp.pharm.mssm.edu/lnchub/

Genes (100):
- DENND4B (DENN domain containing 4B)
- AGAP5 (ArfGAP with GTPase domain, ankyrin repeat and PH domain 5)
- ZNF852 (zinc finger protein 852)
- SEC31B (SEC31 homolog B, COPII component)
- TCERG1 (transcription elongation regulator 1)
- ZNF141 (zinc finger protein 141)
- CCDC200 (coiled-coil domain containing 200)
- TAS2R5 (taste 2 receptor member 5)
- ZNF354B (zinc finger protein 354B)
- NPIPB8 (nuclear pore complex interacting protein family member B8)
- ATG16L2 (autophagy related 16 like 2)
- OGT (O-linked N-acetylglucosamine (GlcNAc) transferase)
- EBLN2 (endogenous Bornavirus like nucleoprotein 2)
- MSH5-SAPCD1 (MSH5-SAPCD1 readthrough (NMD candidate))
- ZNF26 (zinc finger protein 26)
- NUTM2G (NUT family member 2G)
- RGL4 (ral guanine nucleotide dissociation stimulator like 4)
- RBM26 (RNA binding motif protein 26)
- DDX39B (DExD-box helicase 39B)
- NKTR (natural killer cell triggering receptor)
- ZNF70 (zinc finger protein 70)
- DDX17 (DEAD-box helicase 17)
- RBM25 (RNA binding motif protein 25)
- NPIPB12 (nuclear pore complex interacting protein family member B12)
- ARL17A (ARF like GTPase 17A)
- POLG2 (DNA polymerase gamma 2, accessory subunit)
- SPDYE2 (speedy/RINGO cell cycle regulator family member E2)
- TRIM52 (tripartite motif containing 52)
- RBM33 (RNA binding motif protein 33)
- NPIPB4 (nuclear pore complex interacting protein family member B4)
- NPIPB6 (nuclear pore complex interacting protein family member B6)
- DMTF1 (cyclin D binding myb like transcription factor 1)
- FNBP4 (formin binding protein 4)
- LRRC37A (leucine rich repeat containing 37A)
- NPIPB2 (nuclear pore complex interacting protein family member B2)
- NPIPB5 (nuclear pore complex interacting protein family member B5)
- TSSK4 (testis specific serine kinase 4)
- PAN3 (poly(A) specific ribonuclease subunit PAN3)
- CARD8 (caspase recruitment domain family member 8)
- ANKRD36B (ankyrin repeat domain 36B)
- TSPAN32 (tetraspanin 32)
- ZNF700 (zinc finger protein 700)
- SPDYE6 (speedy/RINGO cell cycle regulator family member E6)
- AGAP6 (ArfGAP with GTPase domain, ankyrin repeat and PH domain 6)
- NPIPB11 (nuclear pore complex interacting protein family member B11)
- SPDYE5 (speedy/RINGO cell cycle regulator family member E5)
- CATSPER2 (cation channel sperm associated 2)
- LY6G5B (lymphocyte antigen 6 family member G5B)
- GOLGA8H (golgin A8 family member H)
- ZNF169 (zinc finger protein 169)
- ZNF808 (zinc finger protein 808)
- RSKR (ribosomal protein S6 kinase related)
- SREK1 (splicing regulatory glutamic acid and lysine rich protein 1)
- PNISR (PNN interacting serine and arginine rich protein)
- MYO15B (myosin XVB)
- ZNF789 (zinc finger protein 789)
- LUC7L3 (LUC7 like 3 pre-mRNA splicing factor)
- TSSK3 (testis specific serine kinase 3)
- WDR27 (WD repeat domain 27)
- LINGO3 (leucine rich repeat and Ig domain containing 3)
- LENG8 (leukocyte receptor cluster member 8)
- C11orf21 (chromosome 11 open reading frame 21)
- AGAP4 (ArfGAP with GTPase domain, ankyrin repeat and PH domain 4)
- TRIM66 (tripartite motif containing 66)
- SRRM2 (serine/arginine repetitive matrix 2)
- ARL17B (ARF like GTPase 17B)
- SPDYE2B (speedy/RINGO cell cycle regulator family member E2B)
- ABHD18 (abhydrolase domain containing 18)
- TEX52 (testis expressed 52)
- GOLGA8K (golgin A8 family member K)
- TTLL3 (tubulin tyrosine ligase like 3)
- MSH5 (mutS homolog 5)
- ARRDC5 (arrestin domain containing 5)
- NPIPB13 (nuclear pore complex interacting protein family, member B13)
- NPIPB9 (nuclear pore complex interacting protein family member B9)
- RAD52 (RAD52 DNA repair protein)
- NFE2 (nuclear factor, erythroid 2)
- FAM186B (family with sequence similarity 186 member B)
- SLC35E2A (solute carrier family 35 member E2A (pseudogene))
- KMT2D (lysine methyltransferase 2D)
- HNRNPH1 (heterogeneous nuclear ribonucleoprotein H1)
- FAM229A (family with sequence similarity 229 member A)
- ZNF8 (zinc finger protein 8)
- L3MBTL1 (L3MBTL histone methyl-lysine binding protein 1)
- RSRP1 (arginine and serine rich protein 1)
- NPIPB3 (nuclear pore complex interacting protein family member B3)
- MZF1 (myeloid zinc finger 1)
- SPDYE21 (speedy/RINGO cell cycle regulator family member E21)
- SRSF11 (serine and arginine rich splicing factor 11)
- SPN (sialophorin)
- SPDYE1 (speedy/RINGO cell cycle regulator family member E1)
- DNHD1 (dynein heavy chain domain 1)
- MDM4 (MDM4 regulator of p53)
- LRRC37A2 (leucine rich repeat containing 37 member A2)
- HSH2D (hematopoietic SH2 domain containing)
- RNPC3 (RNA binding region (RNP1, RRM) containing 3)
- CCNL1 (cyclin L1)
- SPDYE16 (speedy/RINGO cell cycle regulator family member E16)
- DNAH1 (dynein axonemal heavy chain 1)
- RBM5 (RNA binding motif protein 5)
